Kinase: MAP3K3 (mitogen-activated protein kinase kinase kinase 3)
Organism: Homo sapiens
Source: KEA3, PhosD.All library
Content: substrates predicted by PhosD

Predicted substrates (23):
MAPK3 MAP2K5 EGFR IRAK1 MAP3K5 MAP3K2 MYLK2 PRKACA MAPK1 RIPK1 ALK MAP3K7 MAP2K3 TFG MARK2 MAP2K4 LYN IKBKB SQSTM1 PRKDC CHUK MAP3K3 MAP2K7
